Kinase: PRKACB (protein kinase cAMP-activated catalytic subunit beta)
Species: Homo sapiens
Database: KEA3, prePPI library
Content: binding partners predicted by PrePPI

Interacting proteins (1032):
AAK1, ABI1, ABL1, ABL2, ACACA, ACAP1, ACAP2, ACTN3, ACTR2, ACTR3, ACTR8, ACVR1, ACVR1B, ACVR1C, ACVR2A, ACVR2B, ADCY1, ADCY2, ADCY3, ADCY4, ADCY5, ADCY6, ADCY7, ADCY8, ADCY9,
ADIPOR1, ADIPOR2, ADNP, ADRB1, ADRB2, AGAP1, AGAP11, AGAP3, AGAP5, AGAP6, AGAP7P, AGRP, AKAP1, AKAP11, AKAP14, AKAP5, AKAP7, AKAP9, AKT1, AKT2, AKT3, AMHR2, ANAPC4, ANK2, ANKAR,
ANKEF1, ANKFY1, ANKIB1, ANKK1, ANKMY2, ANKRD10, ANKRD12, ANKRD13C, ANKRD17, ANKRD26, ANKRD27, ANKRD28, ANKRD34B, ANKRD36B, ANKRD37, ANKRD40, ANKRD44, ANKRD49, ANKRD50, ANKRD54, ANKRD6, AP2M1, APC, APLP1, APP,
APPBP2, APPL1, AR, ARAF, ARF1, ARFGAP1, ARFGAP2, ARFGAP3, ARL1, ARPC1B, ARPC2, ARPC4, ARRB2, ASAP1, ASB7, ASB8, ASIP, ATM, ATP1B1, ATP2C1, ATP7A, AURKA, AURKC, AVPR2, AXL,
BAG4, BAG5, BAIAP2, BARD1, BCAR1, BCAS3, BMP4, BMPR1A, BMPR1B, BMPR2, BMX, BRAF, BRCA1, BRSK1, BRSK2, BRWD1, BTK, BTRC, BUB1, BUB1B, BUB3, CAB39, CAB39L, CABLES2, CALCRL,
CAMK1, CAMK1D, CAMK1G, CAMK2A, CAMK2B, CAMK2D, CAMK2G, CAMK4, CAMKK1, CAMKK2, CAMKV, CAMTA2, CASK, CASP8AP2, CBFB, CCDC88A, CCNA1, CCNA2, CCNB1, CCNC, CCND1, CCND2, CCND3, CCNE1, CCNE2,
CCNG1, CCNG2, CCNL2, CCNT1, CCNT2, CCNY, CCNYL1, CDC16, CDC27, CDC34, CDC37, CDC42, CDC42BPA, CDC42BPB, CDC42BPG, CDH13, CDK1, CDK10, CDK11A, CDK11B, CDK13, CDK14, CDK15, CDK16, CDK17,
CDK18, CDK19, CDK2, CDK20, CDK4, CDK5, CDK5R1, CDK5R2, CDK5RAP2, CDK6, CDK7, CDK8, CDK9, CDKL1, CDKL2, CDKL3, CDKL4, CDKN1B, CDKN2A, CDKN2B, CDKN2C, CDKN2D, CELF1, CEP43, CHD4,
CHEK1, CHEK2, CHUK, CILK1, CIT, CKS1B, CLIP3, CLK1, CLK3, CLK4, CNPPD1, COBL, COPA, COPB2, COQ7, COQ8A, CORO1C, CREB1, CRHR1, CRK, CRKL, CSK, CSNK1A1, CSNK1A1L, CSNK1D,
CSNK1E, CSNK1G1, CSNK1G2, CSNK1G3, CSNK2A1, CSNK2A2, CSNK2A3, CSNK2B, CSTPP1, CTNNB1, CTR9, CUL3, CUZD1, DAPK1, DAPK2, DAPK3, DARS1, DBNL, DCAF7, DCLK1, DCLK2, DCLK3, DCLRE1C, DDR1, DDR2,
DDX17, DDX5, DENR, DERL1, DGCR8, DGKA, DGKB, DGKD, DGKG, DGKI, DGKQ, DGKZ, DICER1, DIPK1A, DLC1, DMPK, DNAJA1, DNAJA2, DNAJA4, DNAJB1, DNAJB4, DNAJB5, DRD1, DRD2, DSTYK,
DVL1, DYNC1I2, DYNC2LI1, DYNLL1, DYRK1A, DYRK1B, DYRK2, DYRK3, DYRK4, EDC3, EEF1A1, EFCAB7, EGFR, EIF2AK1, EIF2AK2, EIF2AK3, EIF2AK4, EIF2S1, EIF2S2, EIF2S3, ELAVL1, ELP2, EML4, EP300, EPB41,
EPB41L5, EPHA1, EPHA10, EPHA3, EPHA4, EPHA5, EPHA7, EPHA8, EPHB1, EPHB6, EPS8, ERBB2, ERBB3, ERBB4, ERN1, ERN2, ESR1, ESYT2, ETNK1, EXOC1, EZR, FBXW11, FBXW2, FEM1A, FEM1B,
FEM1C, FER, FES, FGFR1, FGFR2, FGFR3, FGFR4, FGR, FLNA, FLT1, FOS, FOXO1, FOXO4, FRK, FRS2, FUT8, FYN, G3BP2, GAB1, GAB2, GABPB1, GABPB2, GAK, GATA4, GCG,
GCGR, GHR, GHRL, GHSR, GIT2, GNA11, GNA12, GNA13, GNA14, GNA15, GNAI1, GNAI2, GNAI3, GNAL, GNAO1, GNAQ, GNAS, GNAT1, GNAZ, GNB1, GNB2, GNB3, GNB4, GNB5, GNG10,
GNG11, GNG12, GNG13, GNG2, GNG3, GNG5, GNG7, GNG8, GPAM, GPKOW, GRB10, GRB14, GRB2, GRIN1, GRK1, GRK2, GRK3, GRK4, GRK5, GRK6, GRK7, GSK3A, GSK3B, GSPT1, GSPT2,
HACD3, HACE1, HCK, HCLS1, HDAC1, HDAC2, HDAC9, HECTD1, HERPUD1, HEXIM1, HGS, HIPK1, HIPK2, HIPK3, HIPK4, HMGB1, HNF4A, HNRNPDL, HNRNPK, HNRNPR, HOMER1, HSD17B4, HSP90AA1, HSP90AB1, HSPA2,
HSPA5, HSPA8, HTR1A, HTR7, IBTK, IGF1R, IGFBP7, IKBKB, IKBKE, IKBKG, ILK, INPPL1, INSR, INSRR, INVS, IPO5, IRAK1, IRAK2, IRAK3, IRAK4, IRS1, ITGA4, ITK, ITPR1, JAK1,
JAK2, JAK3, KALRN, KAT2B, KDM3A, KIDINS220, KIFBP, KIT, KLF2, KPNA1, KPNA6, KRAS, KRCC1, KSR1, KSR2, LANCL2, LASP1, LATS1, LATS2, LCK, LIMK1, LIMK2, LIN7C, LMTK1, LMTK2,
LRP1, LRRK1, LRRK2, LYN, LYST, MADD, MAK, MAP2, MAP2K1, MAP2K2, MAP2K3, MAP2K4, MAP2K5, MAP2K6, MAP2K7, MAP3K1, MAP3K10, MAP3K11, MAP3K12, MAP3K13, MAP3K14, MAP3K19, MAP3K2, MAP3K20, MAP3K21,
MAP3K3, MAP3K4, MAP3K5, MAP3K6, MAP3K7, MAP3K8, MAP3K9, MAP4K1, MAP4K2, MAP4K3, MAP4K4, MAP4K5, MAPK1, MAPK10, MAPK11, MAPK12, MAPK13, MAPK14, MAPK15, MAPK3, MAPK4, MAPK6, MAPK8, MAPK8IP1, MAPK8IP3,
MAPK9, MAPKAPK2, MAPKAPK3, MAPKAPK5, MAPKBP1, MAPRE1, MAPRE2, MAPRE3, MARK1, MARK2, MARK3, MARK4, MAST1, MAST2, MAST3, MAST4, MASTL, MATK, MAX, MELK, MERTK, MET, MGRN1, MIB1, MIB2,
MIER1, MINK1, MKNK1, MKNK2, MLF1, MLLT1, MMS19, MOK, MOS, MPHOSPH8, MRAS, MRE11, MSI1, MSN, MTOR, MTPN, MYLK, MYLK2, MYLK3, MYO3B, NAP1L1, NAPG, NBEA, NCK2, NDUFS4,
NEDD1, NEDD4, NEDD4L, NEK1, NEK10, NEK11, NEK2, NEK3, NEK4, NEK5, NEK6, NEK7, NEK8, NEK9, NFKBIA, NFKBIB, NFKBID, NGFR, NIM1K, NLK, NONO, NOTCH1, NOTCH2, NPR1, NPY2R,
NR3C1, NRBP1, NRBP2, NRK, NSF, NSMAF, NTRK1, NTRK2, NTRK3, NUAK1, NUAK2, NUCLEOLIN, NUDT12, NUDT4, NUP62, OGT, OLA1, OSBPL1A, OSBPL9, OXSR1, P2RY12, PABPC1, PABPC4, PABPC5, PAFAH1B1,
PAK1, PAK2, PAK3, PAK4, PAK5, PAK6, PALS1, PAN2, PAN3, PARD3, PARP1, PASK, PDCD10, PDCD4, PDE3B, PDE4DIP, PDE7A, PDGFRA, PDGFRB, PDIK1L, PDPK1, PDPK2P, PEAK1, PEBP1, PER1,
PFAS, PFDN1, PFKFB1, PFKFB2, PHACTR3, PHIP, PHKG1, PHKG2, PIK3C2A, PIK3CA, PIK3R1, PIK3R3, PIK3R4, PIM1, PIM2, PIM3, PIP4K2A, PIP4K2B, PITX2, PKIA, PKIB, PKIG, PKM, PKMYT1, PKN1,
PKN2, PKN3, PLA2G6, PLEKHA1, PLEKHF2, PLK1, PLK2, PLK3, PLK4, PLPP1, PNCK, POLR2A, POMK, POTEI, POTEJ, PPID, PPM1A, PPP1CA, PPP1CB, PPP1CC, PPP1R12A, PPP1R12B, PPP2CA, PPP2R1A, PPP3R1,
PPWD1, PRAG1, PRKAA1, PRKAA2, PRKAB1, PRKACA, PRKACB, PRKACG, PRKAG1, PRKAG2, PRKAR1A, PRKAR1B, PRKAR2A, PRKAR2B, PRKCA, PRKCB, PRKCD, PRKCE, PRKCG, PRKCH, PRKCI, PRKCQ, PRKCZ, PRKD1, PRKD2,
PRKD3, PRKDC, PRKG1, PRKG2, PRKX, PRKY, PRP4K, PSEN1, PSKH1, PSKH2, PSMA4, PSMC1, PSMD1, PSMD10, PSMD4, PTEN, PTGDR2, PTGER4, PTK2, PTK2B, PTK6, PTP4A2, PTPN1, PTPN11, PTPN12,
PTPN2, PTPN4, PTPRA, PTPRE, PTPRG, PTPRK, PTPRO, PXK, RAB1A, RAB33B, RAB5A, RABGGTB, RABL3, RAC1, RAC2, RAD23B, RAD50, RAF1, RAI14, RAP1A, RAPGEF2, RAPGEF3, RAPGEF4, RAPGEF6, RARA,
RASA1, RBBP4, RBBP5, RBL2, RBM14, RBM18, RBM27, RBM45, RBM5, RBMS1, RCAN1, RCAN2, RCAN3, REPS1, RET, RGS1, RGS4, RHOA, RHOC, RHOQ, RHOT1, RIOK1, RIOK2, RIPK1, RIPK2,
RIPK3, RNASEL, RND3, RNF14, ROCK1, ROCK2, ROR1, ROR2, RPE, RPL27A, RPS3, RPS4X, RPS6, RPS6KA1, RPS6KA2, RPS6KA3, RPS6KA4, RPS6KA5, RPS6KA6, RPS6KB1, RPS6KB2, RPS6KC1, RPS6KL1, RRAGC, RRAS,
RRAS2, RSF1, RSKR, RXRA, RYK, RYR2, SBDS, SBK1, SBK2, SCAP, SCYL1, SCYL2, SCYL3, SEC31A, SEPTIN7, SFPQ, SGK1, SGK2, SGK3, SH2B2, SH3GL1, SH3GLB2, SHC1, SHH, SIK1,
SIK2, SIK3, SIRT1, SKIC8, SLA2, SLC25A24, SLC25A5, SLC25A6, SLF1, SLK, SMAD3, SMAD7, SMARCC1, SMG5, SNCA, SNRK, SNX6, SOCS1, SOCS2, SOCS3, SOCS7, SORBS1, SPEG, SPP1, SPTAN1,
SPTB, SPTBN1, SRC, SRMS, SRP9, SRPK1, SRPK2, SRPRA, SSB, ST13, STAT1, STAT3, STAT5A, STAT5B, STIP1, STK11, STK16, STK17A, STK17B, STK24, STK25, STK26, STK3, STK31, STK32A,
STK32B, STK32C, STK33, STK35, STK36, STK38, STK38L, STK39, STK4, STK40, STRADA, STRADB, STRAP, STUB1, STX1A, STX2, STX3, STXBP4, STYK1, SUMO1, SUMO2, SUPT16H, SUPT5H, SUPT6H, SYK,
SYNCRIP, TAB2, TAF1, TALDO1, TAOK1, TAOK2, TAOK3, TARS1, TBCK, TBK1, TBL1XR1, TBL3, TCF7L1, TCF7L2, TEC, TEK, TERF1, TESK1, TESK2, TEX14, TGFBR1, TGFBR2, THRA, TIA1, TIE1,
TLK1, TLK2, TNIK, TNK2, TNKS, TNKS2, TNNI3K, TNP1, TNP2, TP53RK, TPRKB, TRAF6, TRAP1, TRAPPC3, TRH, TRIB1, TRIB2, TRIB3, TRIO, TSC2, TSSK1B, TSSK2, TSSK3, TSSK4, TSSK6,
TTBK1, TTBK2, TTK, TUBA1A, TUBA1B, TXK, UBC, UBE2B, UBE2L3, UBQLN1, UBXN2B, UHMK1, ULK1, ULK2, ULK3, ULK4, USP12, USP14, USP46, USP7, UTRN, VAPA, VAPB, VARS1, VAV2,
VAV3, VCP, VRK1, VRK2, VRK3, WASF2, WDR1, WDR11, WDR33, WDR46, WDR47, WDR48, WDR7, WDTC1, WEE1, WEE2, WNK1, WNK2, WNK3, WNK4, XPO1, YES1, YOD1, YWHAB, YWHAE,
YWHAG, YWHAH, YWHAQ, YWHAZ, ZAP70, ZDHHC17, ZMYND8
